GO term: nuclear replication fork
Species: Drosophila melanogaster
Database: Gene Ontology annotations
Description: The Y-shaped region of a nuclear replicating DNA molecule, resulting from the separation of the DNA strands and in which the synthesis of new strands takes place. Also includes associated protein complexes.
Identifier: GO:0043596
Parent terms: is a replication fork; part of nuclear chromosome
Child terms with annotated genes: replication fork protection complex (3); nuclear replisome (10)
Aspect: cellular component
Evidence codes: IBA biological aspect of ancestor; IDA direct assay; IEA electronic annotation; ISS sequence or structural similarity

Genes annotated directly (9):
- Marcal1 (Marcal1): is active in, IBA
- SuUR (Suppressor of Under-Replication): located in, IDA PMID:30277458
- CG14803 (uncharacterized protein): is active in, IBA | located in, ISS
- Mcm10 (Minichromosome maintenance 10): is active in, IBA
- PCNA (Proliferating cell nuclear antigen): is active in, IDA PMID:17937809
- CG7457 (uncharacterized protein): is active in, IBA | located in, ISS
- Rif1 (Rap1 interacting factor 1): located in, IDA PMID:30277458
- mus81 (mus81): located in, IEA
- Ctf4 (Chromosome transmission fidelity 4): is active in, IBA

Further genes annotated to more specific terms (13):
CG10336, PolA1, PolA2, PolD1, PolD2, PolD3, Prim1, Prim2, RPA1, RPA2, RPA3, tim, timeout
